Carcinoma, Basal Cell
Homo sapiens, Harmonizome dataset CTD Gene-Disease Associations

Link: http://ctdbase.org/detail.go?type=disease&acc=MESH:D002280
Set type: disease
Association: gene-disease associations by manual literature curation
Measurement: association by literature curation

Genes (23):
PTCH2, SMO, BCC4, TERT, BCC1, BCC2, BCC3, IL6, SLC45A2, MC1R, XPA, TP53, CLPTM1L, PTCH1, XRCC3, RASA1, TYR, BCC5, BCC6, KRT5, KRT17, ASIP, GLI2
